Organism: Mus musculus (genes given as human orthologs)
Source: Harmonizome dataset Allen Brain Atlas Adult Mouse Brain Tissue Gene Expression Profiles
Set type: tissue
Association: gene-tissue associations by differential expression of gene across tissues
Measurement: gene expression by in situ hybridization

High expression (801):
TSPAN3 PRPF4 LOC100129924 DUSP13B C4orf17 NPC2 PRELP PARG PDCD6 GNG5 NXN FAU ADAP2 SYN3 NDUFAF7 MAGEE1 ST6GALNAC2 DCAF11 SHBG NELFB LAMB1 ITPRIP PCYOX1 DPH1 VAT1L
AK8 PUS7 DHX29 NUCB1 ACAD8 ZNF616 ALDOA MBTPS2 PDGFRB MGAT4B TRAPPC8 SMG6 PDSS2 PTGR2 CGNL1 MORF4L1 SOX18 PDIA3 SUCLG2 SDHB COQ9 RASEF MORN2 GARS1 SNX22
CCDC61 THOC5 BABAM1 ABHD2 PDZD7 RAVER1 ATP5MC1 MICOS10 ZNF106 UHMK1 DGKQ MYF5 PTPRC CFAP69 SYT4 PDZK1 LRAT PRDM2 MSX1 KRT18 LONP2 ELOVL7 DMAC2 NT5C3B LETM1
SLC2A2 CDADC1 TSEN15 TYMP GOT1 IZUMO1 HSPA9 PSMC3 SMIM23 NEURL1B COL13A1 WDR17 MAST2 MAP1LC3A NDUFA9 LGALS3BP MIX23 TAFAZZIN SEMA3B TMED6 AQP1 APLP2 ACACB KIF1A LAMA5
CSRP2 MOCS2 CHCHD10 CACFD1 PLEKHB2 OCA2 TMX2 CLDN23 ACE FZD4 SOD3 CLEC4D SDCBP COL4A5 TLE2 TMEM72 EFS MAP2K7 ZCWPW2 MAP4K2 FGGY ETFB MOV10L1 SLC35A3 MLF1
TTC12 MROH1 ATP8A2 KCNK7 SLC24A5 ATP5MK SELENOI TUBGCP6 EIF3J DSTN PRR32 GLB1L2 PRPF18 EEF1AKMT2 DUSP12 FMO4 ABHD12 SMPDL3A MMUT SF3A3 SMAP2 KCNK9 BICD2 PGAM1 TMEM62
PDE6B LSM14A MAB21L2 ASB14 C11orf65 HSPH1 PCOLCE2 RPL37 TMCO1 C19orf18 DSTYK FAM3B SERINC3 TMEM237 NPM3 HSP90B1 LONP1 KDM4D HPS4 RAP1GAP GLTPD2 STRA6 GRIK4 PDPN CTSV
RWDD3 ACP6 ACBD5 LIMD1 PBX1 OTX2 TLN1 SSUH2 DNM1L NDUFS3 ATP6AP2 SNAPC1 SLC28A3 RGSL1 PGPEP1L CCDC120 KLHL32 NRBP1 TOM1L1 PYGB DGAT1 IRF7 LCN9 SLC13A4 BSCL2
PSME3IP1 FREM1 LDHD NPLOC4 DEF8 LY6G5B ETFA GAN FNDC5 RTL5 CNOT1 TMEM41B EOGT WASHC5 YAP1 SLC35D2 PNMA3 TRPM3 PBLD ELP1 KL ARHGAP42 PSMD12 WDR86 ADPRH
SLC16A2 CEP57 MECR TBC1D9 KIF9 CSPG4 FKBP9 MAST4 SNTA1 DOK7 CLEC4G SCARF2 ARHGAP12 C4orf51 MKKS PLEKHM2 UBE2D2 RBPMS2 EMP1 RBM39 ODAD1 RHOA PREPL FADS1 GRK2
HCRTR2 ZNF507 FOXA3 MAP2K3 REM1 FMO5 HSPD1 CLDN2 IGFBP3 FGD4 DNAJB7 HDGFL2 MVB12A KIF26A ZFP69 NOX1 SNX32 ACTR10 CRAT TRIP11 ASCC1 CISD3 PABPC1 FOLR1 FAM162A
LAMC3 NDUFB10 IL7R UTP3 KIFC3 WFIKKN2 C16orf90 EIF2A ABCC5 NKAIN3 CDC25A MTMR2 LNPK DNAJC5G TTR FSCN3 PRPF40B ACTL6A RGS5 LAMA1 CLCN7 SH2D4A A2M ANTKMT PHLPP2
MRPS18A SGK1 CCDC32 AMIGO3 GPSM3 ACADL QRICH2 NDUFA5 STEAP1 TMEM192 CCDC13 SORBS3 AARD SLC25A3 MED19 CIMAP1A NPBWR1 NUDT22 ACAA2 SSBP3 ABO SEC24C STON1 AASS ID1
TCTN2 PDHB TMC7 RIN3 HFE NIPSNAP2 SNX6 AGO1 USP20 TSPO HM13 STAT4 BCKDHB MOB4 DRC11 POLDIP2 STIP1 ZRANB3 HK3 SELENBP1 MCOLN1 COL6A6 MPHOSPH10 HAPLN2 LRPPRC
MED12 C8B MICALL2 KCNE2 ISCU NPHP3 COL8A2 RILP TMEM260 PLXNB2 LYPLA1 SLC37A2 STAM TIMM29 TLE5 KRT34 CLPB CLTC RNF166 EPHX1 PNRC1 SLC25A17 CLDN1 FXYD3 EFCAB14
RRAGC LCN10 ZKSCAN2 S1PR3 IFNK ANKMY1 CCT3 NOM1 KLC4 ATG9B PRPS2 SPINT2 BPIFB2 NDUFB2 CTNNA1 FH TTC1 RNMT QNG1 TMTC1 DSCC1 TCF19 CDC50A SETDB1 FBXO33
TRAT1 CLASP1 RHOH GFRAL MAP6 RRM1 B3GAT3 SFMBT1 NDP PPFIBP2 UBXN1 DNAI4 UBE3C RAG2 RLIM CCDC38 RNF14 LYRM4 MYH10 SLBP SULF1 CANX GPR160 SLC4A5 SGPL1
ADAMTS6 ATP6V1A RPL28 GSPT1 TMEM255B KLHL1 COL4A3 OR51T1 FSIP2 MFSD12 SCAP MAP1LC3B CENPP IQCF1 LTBP3 CSF2RA RAB22A COA3 ZMAT3 RNF115 ASNSD1 PKHD1L1 ALDH7A1 DNAJC5B MCAT
SLC26A11 ABCA13 USO1 CIB3 NDUFS8 STEAP2 IDE EPS15L1 ZNF551 FAM120B ADIPOR2 MIMS1 CPSF2 RNF41 TBC1D15 ZFYVE16 DHX9 MAPK13 GPR55 GAS2L1 NINL SERPINF1 OR4E2 AGPS BPNT1
COL8A1 ZBP1 TRIM24 KATNB1 GCNT3 RNF145 HSPA5 CEPT1 AHCYL2 OIT3 MUSK SUOX IQCH LRRC47 RINT1 KIRREL2 SNAP23 RBMS3 OTOR ABAT GLB1L3 GAS6 AHCYL1 CBFA2T2 GADD45G
MCCC1 ZC3H8 SEMA3A COG5 DDX1 NCOR2 IDH3B UBE2N ENO1 EXOC6B ETFRF1 SCRN3 KPNA6 ARAP1 ERLIN2 RB1CC1 SLC35B1 ADGRF4 PSMD2 C18orf54 ABCA4 SRXN1 OFD1 SLC31A1 CAB39L
TM2D2 GLS2 MRPS25 CCDC177 ECSIT TEDC2 STK33 TAX1BP1 FRS3 SLC25A37 ADGRG4 GNS GJD4 GAL3ST2 FBXO42 RCC2 OR1D2 EFEMP1 MINAR1 PNPLA5 XCL1 COG7 NHS RAB9A SENP5
NME5 LIMK2 ODR4 PPP1R13B SCN9A CEP164 MARK1 MROH7 SUPT3H RSPH3 RIPPLY2 HAUS1 NUBPL DOK1 WT1 H1-8 DNAJC27 TMEM135 WDR73 IDH3A NEK9 SHOX2 TM9SF4 MRPL4 WDR20
MSRB3 MCF2 SRSF9 ANAPC2 RALGPS1 ANKRD34B PSMB2 ITGB2 TMEM232 TAS2R13 PARN OGDHL LRRC10B LRRC34 PJA1 MDGA1 MPI TEKT4 OSM POLR3K CAPN7 GMEB2 P2RY14 COX4I1 NOBOX
EPGN SUDS3 USP40 TINAG GPATCH2L UBXN11 SLC25A5 SLC31A2 DNAJA2 ZFP2 HERPUD1 PSMD5 PDE7A HADHA PCSK4 SLC39A9 PHACTR2 DECR2 PSMC1 TPI1 MTREX BCL2L1 MYRFL ERC1 HK1
PLCE1 SLC39A12 PRDM6 CFLAR SNAPC2 LEMD3 ARL13A SACM1L SYCE3 MFRP ITGA2 SCN1A NEK3 CD36 SPOCK2 VCAM1 OR6K2 RNFT2 GPATCH8 FAM124B CFAP43 KDM2B CATSPER2 INPP5F ZBTB4
OXA1L THUMPD2 SPEN TOR3A FXR1 C8orf74 ATP5MC3 SPMAP2 RUNX1 TKTL2 FAM209B SNCG MYH7 IGFN1 LAT SPRYD3 GLIS3 INSRR N4BP3 EVI5 TSPAN17 ATP5MG SNX4 GABRA6 EIF2S2
HEPHL1 DDR1 DOCK11 CNPY1 TMEM87B COX7B UBE2Z PTPRA BNIP3L ANKRD55 CLPS ABCC2 BEST1 DCAF8 CABP7 FKTN SLC6A20 FITM2 ACBD4 ESRRB IPO8 PLBD2 ATG3 CARMIL2 IP6K1
RBPJ OAT PDK4 UGCG TFRC PDIA6 ZNF274 MGMT PTAFR ODAM AMBP RIDA TIGAR UNC80 C20orf96 UBA3 ZNF112 NUDCD1 SHOC1 FGFR4 TRAP1 ZNF622 ANXA5 GUCY1A2 CYP20A1
GRIPAP1 RPL31 TBC1D8B NOTO TAS2R7 TNS2 NDUFC2 DYNC1LI2 NDUFB6 TPD52L2 CNNM2 FAM227A SLC5A6 GGA2 INMT IDS ATP8B1 KCNH6 USP19 PCDH9 NCOA4 KRT32 NAP1L2 MCRIP1 SOSTDC1
ACOT13 CLEC14A SUMO3 DNPEP POLR3A MAPKAPK3 CNN3 SLC12A6 ANKRD35 ZNF639 STIL CYP2C18 GRAMD2B SAMD10 MYL12B PHB1 ZSWIM8 TAFA5 SLC15A4 MARK4 NUP210L STRA13 TMC4 TMF1 SOX5
MSANTD4 TPPP2 SPDL1 ALS2 HDAC3 UQCRC1 ACLY HTR2C KIF27 ACBD7 EXTL2 NLRP12 RABEP1 EXOC4 SLC5A3 MGAT5 MRPL11 DNASE1L1 ENPP4 DRG2 VAMP1 MYBL1 FOXD1 CABLES2 DLEC1
RS1

Low expression (631):
TTC8, CSN3, GPR3, ADAM12, PHTF2, XPO1, MFAP2, C1orf56, HMG20A, IDO2, ESRP1, GALNT18, CDC42SE1, KY, LITAF, NUP107, GIMAP6, POLE2, PRSS16, SCN5A, HTRA3, SUN5, CENPT, BKGD, SPATA2L,
CDCA5, DHX32, FAM89A, CPT1B, TES, APOC4, TAGAP, NOX4, TGM4, ALDH3A2, SH3BP2, USP30, CTPS2, GPR155, DPF1, SPATA32, WDR45B, FAM32A, ARAF, KRAS, CCDC9, LRRC32, SMTNL1, ATXN1, FGG,
SLC3A1, NUDT13, SIX2, NUDT9, MRPS17, ZFP36, CAMK2B, BSND, MAK16, PIGA, GUCY2C, TLCD4, SLC36A2, FTSJ1, EXTL3, LHX2, HEG1, CCSAP, DNASE2B, NXNL1, PEX7, GPR156, MED13L, RPL35, GDF6,
PLEKHF1, NFE2, GPR39, RABIF, IL18R1, KLHL10, PRR23A, AGPAT1, NCAN, PCSK5, CIDEC, CORO1A, SESN2, MORC1, ABHD16A, S100G, SOX14, AGER, POLR1G, PIWIL1, EYA3, NUP58, PTH2R, NOP16, SMIM24,
SORCS2, CCNC, CDHR5, CYRIA, C15orf40, SCAMP4, JPH4, ASIC1, TMPRSS7, TIMMDC1, HEBP1, CDCA3, EFNA1, EPC2, MLF2, DERL1, BROX, TRAF1, MAZ, SNRNP70, BORCS7, EPX, LHFPL4, ECE1, COL23A1,
RBSN, RGMB, CST5, ZNF282, FZD1, ST6GALNAC1, STK26, FAM167B, PPP1R3C, CHTF8, MPIG6B, KLHL28, MEF2D, ZGRF1, C21orf91, SDS, DVL2, MED25, DAB1, CENPH, AADAT, DIMT1, SCLY, SLC19A3, TNNC1,
TERT, MGAT1, C1RL, FNDC7, COA5, NANS, ZBTB5, MARK3, SRSF11, XXYLT1, CRLF1, MED26, RPTN, NMD3, SSC5D, RSPH6A, MTMR12, MED30, CALHM2, CPT1C, F2RL1, ANKRD53, GPR26, RNF180, ZC3H12D,
C5orf47, FBLIM1, DCTN2, ETFBKMT, MSC, ZNF334, LRIG3, BCL11B, KCNK10, MRI1, RPAP2, SSX2IP, GGA1, SMIM7, NAGS, FXN, CST6, CD2, TEX13A, R3HDM1, PPIF, PIK3CG, MICAL2, CCDC198, FOXO1,
YIPF5, HSD17B4, GAS7, GATB, MALT1, RAD54B, ALKBH4, FBXL8, DGKH, VPS8, GUCA2A, BET1L, ZBTB12, NMI, CD7, SPTY2D1, AEBP2, ZNF408, SYS1, CERS6, NANP, CEP57L1, RIMS2, ARX, MBOAT2,
GPR34, UBR7, ABTB2, ZNF281, LRFN4, PCNX1, SERPINA6, P2RX7, RHEBL1, ARHGDIB, OSBPL10, LILRA5, ENAM, ARID3A, MAP3K12, ZC3H18, RASA3, ECD, EPN2, CCDC166, POLR3GL, FOXJ3, MOXD1, NHERF1, RAD21,
GARIN5B, IL31RA, PRSS46P, LRRC2, IFRD1, LRRC19, KBTBD4, AGFG1, MCOLN2, ICAM2, GALNT13, RBM8A, SEMA4A, CACNA1D, GATD1, HNRNPDL, CHD3, MECP2, MOV10, GRIN1, TPK1, FANCD2, NME3, CDX1, GPR4,
CHCHD6, DPPA5, TMEM213, SIRPA, LYSMD4, ALG8, RBKS, GTF2E2, TMEM144, CSTPP1, PLCH2, KIF2C, MSX2, CCDC12, LRRC42, GNAI1, TMEM116, HS3ST1, PFAS, TEP1, LARP4B, TCP1, C9orf152, ENPP1, PRR5,
MCCC2, ERLEC1, INTS13, SLC30A2, GBA2, LMCD1, ABCA8, SMC2, XPO7, SIL1, C11orf86, PPP1R17, MANSC4, ASIC2, OXSM, TWF1, MRPL36, TAL2, TMEM161B, DPY30, ZFAND3, RFX7, POGK, INSM1, YIPF4,
BCAP29, EFHB, KCNJ9, PPP3R1, NCEH1, RRH, KIAA1191, DOCK2, DCAKD, NKG7, PLA2G3, FOXP3, LYPD1, LRRC3B, PARP8, DCTN5, SIRPB1, NNMT, PTPN6, DHFR, RARRES1, PRICKLE2, RGS9, ST8SIA6, TMEM132D,
DERL2, DRD3, USP1, ZNF638, QPCT, GABRA4, CDH4, TOP1, CCDC169, RCSD1, MEX3C, CDPF1, ITGAL, NFXL1, TOX3, SYPL2, RAMP3, NOPCHAP1, CALML5, FBXO32, EDAR, PNRC2, EEPD1, XRCC6, LOC728637,
EPM2AIP1, CES5A, BTBD3, SIRT7, DOK3, PKP1, ACE2, WDR91, RAC1, MEGF6, U2AF2, C19orf81, CSF3R, NARS2, BAZ1B, PIGL, AUP1, SLC23A1, EIF2AK3, KCNMB4, PEX6, MAN1A2, SH3TC2, CIRBP, AGXT,
MAP7D1, MPP2, CARF, CHST4, CD47, EFCAB6, MACC1, AMER3, MNT, RGL2, TMEM64, GNB1, SMYD1, PLXNC1, CBX1, NAA35, PCK2, BANP, AGPAT5, NAT14, ZNF239, TMC8, ZHX2, EBI3, ZCCHC7,
SFXN1, SIGLEC10, RTL1, TMEM121B, ANKRD26, GDPGP1, THAP7, OR5A1, DBP, MTG2, GLMN, ZSCAN20, TIA1, LEMD2, GSTM3, KALRN, RITA1, CTSA, PXDN, ARHGAP45, PHF23, PHAF1, EVA1C, NEUROG3, RAB17,
ELAPOR1, TAC3, PRMT2IP, PRND, ZNF317, GRM3, RAD54L2, TSLIG2, CALHM6, ST3GAL2, OSBPL11, LIMD2, STAMBP, RREB1, FAF1, PAX3, LACTB2, SHARPIN, CDKN1B, SMG9, CLIC3, CDC42SE2, GFRA2, MPLKIP, USP37,
CHMP4C, DMAC1, FLOT1, DDAH1, PAQR3, ARR3, OCRL, AP3M2, DPYS, SYNGR4, CARD11, HMGCR, CDK5R1, ZC3H10, IKZF3, MMP14, CCR5, DISC1, TSPAN14, MPRIP, RORB, SFXN2, INPP5B, INCA1, NOL11,
SPEM1, ZAR1, POLR1D, FAM133B, BTG3, HNRNPU, GPR137C, PHKG1, ZFP28, COL18A1, RAB5C, NLRC3, DLG4, HPRT1, PAPSS1, ATF7IP, THAP12, ABCE1, VAX1, LUC7L, RAI2, FCER2, MAIP1, WDR19, OBP2B,
SYT5, RBM12, YTHDF2, HERC1, GRIK2, ATP23, TDRD6, DHX33, GNAQ, CIMIP6, KRT80, WDR13, UNG, PLEKHO2, PDE8B, NARF, CTDNEP1, DGAT2, BABAM2, ALX4, HDC, MAPK7, TP53I11, PCDHGB5, NMT2,
SEBOX, IL24, CCNB3, NUMA1, LRRC40, MMP1, H2AC4, FBH1, MTCL1, EMP3, KLC3, RNASE10, ATP6V1B1, C3orf62, IL17RD, CRYBG1, ARHGAP17, CNTF, MMS22L, PRAP1, ARNT, IL12B, HTRA4, TMEM150A, LYRM2,
KCTD13, SYT1, SOFU1, SAXO5, ASIC4, CCIN, KIAA0825, STOX1, RHBDD2, RNASEK, ALG3, SDHAF2, GJB5, EIF2B2, PPP1R16B, CISD2, ABHD13, ISL2, CFAP410, PABPC5, ITK, RSL24D1, MGME1, CRTC1, LRRC56,
KCNS2, KLHL40, SYNPR, LALBA, THBS3, FERD3L, CELF3, FGF7, UNC13B, CTU1, TGM5, SSH1, CRYZ, SLCO2B1, SLITRK6, CXCL17, GCK, NUSAP1, MCM5, TBPL1, ZMAT1, RNPC3, GABRA5, TIMM17B, B4GALT3,
KRI1, SLC43A3, CERS3, USP13, RAB11FIP2, IL23A

Gene set: Nucleus prepositus
